Signature: Breast_Agthoven10_251genes
Species: Homo sapiens
Database: GeneSigDB
Description: Table S1. Spotted oligonucleotides selected by class comparison and used for clustering
Tissue: Breast
Study organism: Human
Platform: Custom Oligo Array
Source paper: PMID 19904269, ST11

Genes (223):
IFT25, CDKN1C, SLC25A12, RP11-457D13.1, TMSB4XP8, AC012652.1, SCD, ELF3, SPAG6, CEACAM6, CTDSP1, HTRA1, PDHX, ORC4, ID3, CDC5L, ZNF706, RAC3, MRPL38, NDUFA13, SYNC, ABCC11, AHSA2P, INO80B, IMP4,
RP11-112J1.1, SPCS2, MRPL28, HSD17B1, RUFY3, NAV3, TIMM50, GRSF1, EMX1, AGR3, CACNA1C, HLX, ARHGAP26, TRAF4, TCTN3, FAM174C, GNG4, MACF1, KIDINS220, TRIR, DNMT3A, TAX1BP3, APC2, PLEKHF1, XRCC5,
ZNF365, LGALS1, CPNE2, RPL31, CPB1, ZC3H13, TSPAN3, THAP7, RP11-346D6.4, RP1-102E24.1, RHBDL3, MEIS2, SRCAP, LDLRAD4, RNF130, WDR46, CHD5, FAABTP, CCR10, LGALS3, GPX4, NELL2, DCTN3, ARHGAP33, AKR1C2,
RPL5, AKT1, SCGB1D2, C19orf53, KANK4, RP11-560I19.2, PPP1R7, AC104306.1, VGLL1, NPTX1, USP21, RAB9B, MAB21L1, WBP1L, CCT6A, ACTR3B, PCMT1, RLIM, ARMC7, GS1-256O22.3, THTPA, ENTREP3, ZNRF1, AK3, RPS27A,
VCF1, STMN3, TNFRSF1A, SQOR, C12orf57, ACOX2, CHCHD3, WWC1, ID1, GSG1L, LYRM9, MZT2A, ISOC2, MGLL, OLFM1, MPND, METTL25, RALYL, SMG8, CCND1, KSR2, AC002055.4, WDR81, LGALS3BP, BOK,
RP11-624L12.1, TM7SF2, WEE1, ERBB4, GGTLC3, GCHFR, MT1G, APC, RPL26, CERCAM, LHX9, VMA12, RP11-458F8.3, SERINC3, DHRSX, ABCG1, ATP13A1, DCXR, WDR45, PSME1, C1orf116, DNAJC1, GDF15, KRT80, RP11-845M18.1,
DNAJC4, PRELP, NUP205, CILP2, TOM1L2, CARS2, DNAJC6, DIP2B, NUSAP1, PRORP, RP11-327L3.5, BHLHE40, PAXX, MIPEP, FUBP1, LAMP2, EIF4ENIF1, RTN3, CFD, BAMBI, CACNB3, CD9, SCGB2A2, RTN1, PHLDA2,
IFI44L, GAS7, DUSP1, HSD17B12, PEG10, RP11-972K6.1, BCAR3, HMG20B, PDIA6, HSD3B7, SOWAHA, NDUFB1, GOLM1, RPS3A, SRSF2, C1RL, DBI, MUC19, DAB1, UNC5A, LRIG2, PNMA2, NTPCR, ANXA2P1, DMWD,
ILK, CCNI, NCOR2, UQCRC2, PLK2, CLNS1A, RRBP1, NECAP1, PCDH10, PCDHA6, EHMT2, RP11-663P9.2, KIF4A, DPH7, TPST1, TSHZ1, LASP1, EXOC3L1, MAN1B1, ACSL6, PIGC, SAT1, PTMA
